ZKSCAN1 (zinc finger with KRAB and SCAN domains 1)
Homo sapiens, ChEA3 tissue library, endocrine glands

Content: genes co-expressed with the factor in samples of this tissue

Co-expressed genes (300):
CPEB3, NKAIN3, ERVFRD-1, FAM193A, RGR, RP11-9J18.1, WHR1B, NDST4, RP11-123C21.2, GCKR, LARS2, ZNF735, KRT18P38, TEX14, CTNNA2, FABP5P11, SLC25A14P1, CLPS, ZSCAN5B, ST13P2, HMGB1P21, AC005255.5, OR2R1P, RP11-292B8.2, RP1-321E8.5,
XAGE5, ZNF723, STRA8, RP11-726G23.12, OTX2, CTD-2132H18.5, SEPTIN10P1, TRIM60P13, KRT18P46, NUCKS1P1, ATF4P3, APOOP5, MEIOB, TLK2P1, CCL3L1, RP11-1396O13.2, CDHR2, TPTE2P3, RP11-50D9.1, AC092718.1, KRT16P3, RBM46, KRT18P25, KRT18P65, KRT18P16,
C8orf34, ZSCAN4, IRX5, RP11-543P15.1, SENP5, IL1RAPL1, AK4P6, RP11-346D6.4, RPL21P10, SPANXN1, KLF17, KRT18P55, EZHIP, THAP11, S100PBP, EXOC1, ZC2HC1B, MTND5P13, GRB14, TMTC3, THAP8, VN1R1, TLCD4, RPL21P119, ST13P18,
REC8, RAD54L2, AC138645.2, KLHL32, RPL31P61, PPARA, CCDC121, RP11-67P15.1, PSMC1P11, RP11-458F8.3, DNAH12, PPP3CA, OR6K1P, YPEL1, NDE1P2, ZNF788P, CCL3, CNTN5, ITPRIPL1, RP11-365F18.3, CLDN18, DAZL, ATP6V0A4, RP11-188I24.1, AC073900.4,
ACY3, CHST6, RPL17P44, BIK, MXRA5Y, LGALS14, HOXC6, KHDC3L, CACNA1D, SIM2, SPATA3, CEP63, CYCSP45, SHLD2P3, OOEP, TTC7B, OGG1, ABHD10, PKD2L2, TAF12, PSMA8, SNAP91, UTF1, MUC21, TEX9,
MAGEH1, FRG1GP, SEC11B, POLK, RPL7AP64, DNAJB5P1, PTPN2, UPF3B, OTUD7B, PCDH9, ZNF439, USP49, CLEC14A, OSBPL5, NECAB1, GPR21, SPINK2, USP8, ADGRD2, MANEAL, NUDT18, LIN52, RPL34P1, GAPDHP32, FBXL17,
TCEAL5, CEP164, SLC30A7, CCDC170, ST8SIA1, FFAR1, PLEKHD1, CTH, SHLD2P1, ANKDD1A, AC006116.27, C19orf38, DENND10P1, RP11-350G24.2, MTND4P6, BTN2A3P, ADRA1A, AL365202.1, DSTYK, RRN3P3, RNF168, AS3MT, SMARCAL1, FAM120C, WASH7P,
FCRL1, OR13I1P, PCDHGB6, BLOC1S1, AC113404.1, AGFG2, KCNJ2, ZNF121, ANKRD30BP2, SPINK9, TADA2A, XRCC2, SPATA4, ZNF549, GRIN3B, LIN28A, RP11-312J18.5, RP5-1056L3.3, ANP32BP1, KAT6A, NBPF20, NLRP14, ZNF799, RPL12P13, ATXN3,
FDX1P1, RPS24P8, NPAP1, SNRPG, SYCP3, PGM5P2, CTD-2651B20.5, RP11-77H9.1, RP11-566K19.12, PAGR1, MTFMT, AC016712.2, RAB2B, TOR1AIP2, MYORG, BPIFB1, HERC4, B3GAT2, SLC19A4P, AKAP9, GBP1P1, AC026271.5, DAW1, ENO1P1, GPAT2,
NEMF, ZNF254, EML6, SEMA4F, PCNX1, RP11-617J18.1, PDCD4, POLR2J3, RHOXF2B, SENP7, RP11-1016B18.1, RPS3AP46, HNF4A, EPPIN, COX7A2L, CEACAM1, FUT6, KCNH6, CEP97, TEX11, DPEP1, ANKHD1, FAM171B, DUSP16, PKD1L2,
SLC18B1, DDO, ZNF626, SKA1, AL645728.1, ANKRD18CP, KIF1B, HOATZ, BTBD8, VSX2, SFI1, MARCHF8, ZNF107, ZNF562, DRC12, ZC3HAV1, CEP43, KATNBL1, MAST4, UTP14A, NOS1AP, TIPE3, CNOT6L, ZNF766, CYP3A5,
DEPDC4, PCDHGA9, TBR1, LMOD3, CPM, NHSL1, RAD9A, STK33, STMP1, TEFM, ABCA5, GK5, PHF3, NOTO, RP3-499B10.3, PLEKHA3, H2BC1, SPDL1, CACNA1A, RPL23AP15, CATSPER2, TFAP4, WHR1, CCNI2, CEP19
